Organism: Homo sapiens
Source: Probes & Drugs

Targets (4):
- CASP1 (caspase 1): biochemical pActivity 8.22
- CASP3 (caspase 3): biochemical pActivity 5.96
- CASP6 (caspase 6): biochemical pActivity 7.06
- CASP8 (caspase 8): biochemical pActivity 8.52

Compound: PD088720
